CSTF3
Homo sapiens, miEAA, NPInter mature

microRNAs (16):
hsa-miR-100-3p, hsa-miR-1304-5p, hsa-miR-132-3p, hsa-miR-29a-3p, hsa-miR-29b-2-5p, hsa-miR-29c-3p, hsa-miR-323b-3p, hsa-miR-338-3p, hsa-miR-378a-5p, hsa-miR-4269, hsa-miR-495-3p, hsa-miR-544a, hsa-miR-548b-3p, hsa-miR-593-3p, hsa-miR-643, hsa-miR-767-3p
